positive regulation of gamma-delta T cell activation
Bos taurus, Gene Ontology annotations

Any process that activates or increases the frequency, rate or extent of gamma-delta T cell activation.

Identifier: GO:0046645
Synonyms: positive regulation of gamma-delta T lymphocyte activation; positive regulation of gamma-delta T-cell activation; positive regulation of gamma-delta T-lymphocyte activation; up regulation of gamma-delta T cell activation; up-regulation of gamma-delta T cell activation; upregulation of gamma-delta T cell activation
Parent terms: is a regulation of gamma-delta T cell activation; is a positive regulation of T cell activation
Regulates: positively regulates gamma-delta T cell activation
Child terms with annotated genes: positive regulation of gamma-delta T cell differentiation (1)
Aspect: biological process
Evidence codes: IMP mutant phenotype

Genes annotated directly (1):
- NOD2 (nucleotide binding oligomerization domain containing 2): involved in, IMP PMID:19306993

Further genes annotated to more specific terms (1):
NCKAP1L
